Relations of Homo sapiens NID1 in curated interaction databases, through Pathway Commons

NID1 interacts with ANGPT4 (BioGRID) [PMID 33961781]; APP (HPRD) [PMID 11376898]; ATXN1 (IntAct/BioGRID) [PMID 25959826]; COL13A1 (HPRD) [PMID 11956183]; COL1A1 (BioGRID/HPRD) [PMID 9733643]; COL4A1 (BioGRID/HPRD) [PMID 2506015, 9733643]; COL4A3 (HPRD) [PMID 7500359]; CSAG2 (IntAct) [PMID 32761762]; CSAG3 (IntAct) [PMID 32761762]; CUL3 (BioGRID) [PMID 35563538]; DEFA5 (IntAct/BioGRID) [PMID 28514442]; FAM9C (BioGRID) [PMID 33961781]; FBLN1 (BioGRID/HPRD) [PMID 7500359, 8354280, 9278415, 9299350]; FBLN2 (BioGRID/HPRD) [PMID 7500359, 11493006, 33961781]; FBXO2 (BioGRID) [PMID 33961781]; FGA (BioGRID/HPRD) [PMID 1680863]; FGB (BioGRID/HPRD) [PMID 1680863]; HSPG2 (HPRD) [PMID 7500359, 11493006]; ITGAV (HPRD) [PMID 9686320]; ITGB1 (HPRD) [PMID 8831898]; ITGB3 (HPRD) [PMID 8831898]; L1TD1 (IntAct) [PMID 25702638]; LACRT (BioGRID/HPRD) [PMID 11419941]; LAMA1 (HPRD) [PMID 8995276, 9647658, 12180907]; LAMB1 (HPRD) [PMID 9647658].
NID1 interacts with LAMC1 (BioGRID/HPRD) [PMID 9647658, 9733643]; LAMC2 (HPRD) [PMID 11733994]; LAMC3 (BioGRID) [PMID 33961781]; LGALS3BP (HPRD) [PMID 9501082]; LGALS9 (IntAct/BioGRID) [PMID 28514442, 33961781]; MAPT (IntAct) [PMID 35063084]; MATN2 (HPRD) [PMID 12180907]; MAX (BIND) [PMID 12808131]; MDK (BioGRID) [PMID 10772929]; NEK4 (IntAct/BioGRID) [PMID 25798074]; NID2 (BioGRID) [PMID 33961781]; PLAU (HPRD) [PMID 1499567]; PLXDC1 (HPRD) [PMID 16574105]; PRELP (HPRD) [PMID 11847210]; PSG1 (IntAct/BioGRID) [PMID 28514442]; PTPRF (BioGRID/HPRD) [PMID 9647658]; PTPRO (BioGRID) [PMID 28675297]; PYHIN1 (BioGRID) [PMID 28077445]; SKIL (BIND/IntAct/BioGRID/HPRD) [PMID 15231748]; TAFAZZIN (IntAct/BioGRID) [PMID 28514442, 33961781]; TGOLN2 (BioGRID) [PMID 35696571].